Organism: Homo sapiens
Source: Enrichr library GeDiPNet 2023
Set type: genes associated with a disease
Resource: http://gedipnet.bicnirrh.res.in/

Genes (74):
AIMP1, ALKBH8, ASH1L, B3GALNT2, BRSK2, CACNG2, CAMK2A, CAMK2B, CC2D1A, CDH15, CHAMP1, CIC, CLIP1, CLTC, CRADD, CRBN, CSNK2B, CUX1, DCPS, DEAF1, DOCK8, DYNC1H1, EDC3, EEF1A2, EPB41L1,
EZR, FBXO31, FERRY3, FMN2, FRRS1L, GRIK2, GRIN1, GRIN2B, HIVEP2, HNMT, IQSEC1, KCNQ5, KDM5B, KIF1A, KIRREL3, LINS1, LMAN2L, MAN1B1, MBD5, MBOAT7, MED12L, MED23, MED25, METTL23, MYT1L,
NDST1, NSUN2, PGAP1, PIGC, PPP3CA, PRSS12, RAB11A, RSRC1, SARS2, SET, SLC45A1, ST3GAL3, STXBP1, SYNGAP1, TAOK1, TCF4, TECR, TNIK, TRAPPC9, TRPM3, TUSC3, WASHC4, ZC3H14, ZMYND11

Gene list: Non-Syndromic Intellectual Disability
